Compound: Shogaol
Species: Homo sapiens
Database: DSigDB
Evidence: PubChem bioassay activity

Targets (1):
- STK33 (serine/threonine kinase 33)
